negative regulation of neurogenesis (GO:0050768)
Rattus norvegicus, miEAA, GO Annotations indirect mature

microRNAs (7):
rno-miR-203a-3p rno-miR-200a-3p rno-miR-9a-3p rno-miR-29a-3p rno-miR-30b-5p rno-miR-34a-3p rno-miR-34a-5p
